# ZNF660 (zinc finger protein 660)

Organism: Homo sapiens
Source: ChEA3 tissue library, circulatory
Content: genes co-expressed with the factor in samples of this tissue

Co-expressed genes (300):
TOGARAM2, ZNF493, GPLD1, ZNF891, MDM4, CYP3A5, ZNF713, NPFFR1, ZNF665, ZNF662, LRRC74B, CA5A, RP11-10O17.1, PIAS2, ZNF540, PGBD4, RSKR, RO60, MCF2L2, SEPTIN14, ZNF273, OPRD1, TRMT9B, TNRC6B, NCOA1,
RP11-307A17.2, HLA-DQA1, ZNF566, METTL21A, ZNF345, ZNF382, NANOG, RP11-111M22.2, ANKS4B, RC3H1, KIR3DX1, SAG, C3orf70, ARIH1, EML6, ASB3, CA5B, GPM6B, ZNF527, SUZ12P1, C12orf60, ETNK1, KLHL33, CHST12, DMAC2L,
CEP43, FOXL2NB, ATP1B2, ZBTB20, FAM221A, TRIM13, SEC14L6, ABHD18, ZKSCAN3, GANC, ZNF383, FRRS1L, CATSPER2, GIPR, PCDHGA8, ZNF674, FBXL20, TCEANC, GSTO2, ZFAND4, SCIN, HYKK, SDK2, CARF, WDR31,
CHRNA7, CYP4F8, CTC-281F24.3, ZNF652, GDAP2, AP4S1, ACSF3, FAM227A, ZBTB8B, TRIM72, RFTN2, ZNF826P, DUSP19, PPM1K, ZNF568, CFAP97D1, FBXO48, ZBP1, ATXN3, SLC4A5, RPP14, ILDR2, ZNF385C, SFXN2, CYP1A2,
TMEM168, MRPL42, ZNF677, SLC24A4, ZNF121, FZD3, CHDH, PCDHB13, MMS22L, CTCFL, ST6GAL2, GTF2IRD2, ADGRF1, PTCHD1, AP003068.18, AC000367.1, ESR2, CSMD3, PRDM7, ZNF385D, NUBPL, ACVR2B, RP5-1198O20.5, NCAM1, EXOSC6,
SLC14A2, RPS6KA5, XPNPEP3, KCNA7, WFDC1, PLXDC1, ST8SIA1, AMY2B, ASPA, ETFBKMT, CAMK1D, GPR85, TFAP4, SLC35E3, CROCCP3, SEC14L5, TLK1, ZBTB8A, MAS1, TSPAN19, ZNF556, ALG10B, SCAND2P, RP11-762H8.2, ERBB3,
UQCRHL, ADCY2, NOVA1, C5AR2, DPY19L1P1, PLA2G4D, MYO18A, GPR83, ZNF835, SLC27A5, FOXP2, RIC3, PLEKHA3, TTYH1, CFAP68, CDKL1, KIF6, RHD, AC007040.11, ZNF101, SAR1B, TMEM33, ALG14, TRAPPC2, C15orf40,
ZNF234, DR1, NCMAP, ZNF8, NUGGC, SLC30A4, ABRAXAS1, ZNF268, DNAL1, MEIOC, RP11-231P20.2, FBXO27, PDE1B, PLA2G2D, ZNF66, NT5DC3, HSPBAP1, LCLAT1, TMEM266, RNF157, RREB1, ZNF969P, AC156455.2, AC010287.1, CRPPA,
GCNT3, ZNF546, PDE6A, PTBP2, TMEM236, VDAC1P8, STXBP4, RNASEH2B, MGAT4C, KLHDC1, ZNF431, ZNF793, LRRC19, VASH2, MYO15A, THAP5, NAPG, AKAP5, SH2D3A, RUFY2, ZNF333, ZNF224, CTD-2311M21.2, VENTX, HYCC2,
RP11-484L7.1, HACE1, COL19A1, SPATA17, RYR3, TMC4, MTND6P25, MACC1, TRIM38, TMEM144, NAALADL2, SRGAP1, LILRA2, ZNF844, DENND2C, ADRB1, SMYD4, MOBP, L3MBTL4, CDC20B, MOGAT3, SNX27, LRRC57, BACH2, SRARP,
ZNF611, MTPAP, GREB1, SLC35A3, FAM186A, ZNF486, ZNF506, ONECUT3, PXYLP1, LYRM7, TCEANC2, NABP1, BCORP1, DCAF16, PHACTR3, KRABD5, CCR4, SLC30A2, C16orf54, CFAP251, TTC39B, FSD2, ADGRD2, EIF4E, NEK5,
VWA5B1, KCNJ5, UPB1, SHISAL2A, TMEM106B, ZNF284, SH3BP2, PTAFR, TCF23, MEFV, ZNF587, PCDHGB8P, HOGA1, LGI1, RP11-286N22.8, EIF4E3, ATP6V0A2, PAPOLG, CNTNAP2, INO80D, IBA57, KCNV1, GARNL3, EPS15, ZNF37BP
